# Unc-1 iModulon

Organism: Acinetobacter baumannii AB5075
Source: iModulonDB, dataset precise139
Method: independent component analysis of an RNA expression compendium
Expression variance explained: 0.96%

Member genes:
- ABUW_0153: hypothetical protein [Function unknown]
- ABUW_0211: hypothetical protein
- radC (ABUW_0528): DNA repair protein RadC [Amino acid transport and metabolism]
- ABUW_0546: hypothetical protein
- ABUW_0555: hypothetical protein [Function unknown]
- ABUW_0556: phage zinc-binding transcriptional activator [Function unknown]
- ABUW_0564: AAA ATPase [Function unknown]
- ABUW_0565: phage tail protein [Function unknown]
- ABUW_0566: phage tail tube protein [Function unknown]
- ABUW_0567: phage tail sheath protein [Function unknown]
- ABUW_0572: phage baseplate assembly protein [Function unknown]
- ABUW_0648: type 4 fimbrial biogenesis protein FimT [Cell motility]
- wax-dgaT (ABUW_0721): bifunctional protein wax ester synthase/acyl-CoA diacylglycerol acyltransferase [Secondary metabolites biosynthesis, transport, and catabolism]
- ABUW_0810: hypothetical protein [Function unknown]
- ABUW_0880: hypothetical protein
- ABUW_0943: Glycerate kinase [Carbohydrate transport and metabolism]
- ABUW_1093: hypothetical protein
- ABUW_1261: hypothetical protein
- ABUW_1283: hypothetical protein
- ABUW_1307: hypothetical protein
- ABUW_1325: hypothetical protein
- ABUW_1326: lysozyme [Carbohydrate transport and metabolism]
- ABUW_1330: hypothetical protein
- ABUW_1474: threonine efflux protein [Amino acid transport and metabolism]
- ABUW_1485: hypothetical protein
- tusD (ABUW_1720): sulfur relay protein TusD/DsrE [Inorganic ion transport and metabolism]
- ABUW_1900: oxidoreductase, FAD/FMN-binding [Energy production and conversion]
- ABUW_1901: hypothetical protein
- ABUW_1988: hypothetical protein
- putA (ABUW_2287): delta-1-pyrroline-5-carboxylate dehydrogenase [Energy production and conversion]
- ABUW_2539: transposase inhibitor [Replication, recombination and repair]
- ABUW_2540: transposase [Replication, recombination and repair]
- ABUW_2683: transporter, major facilitator family [Amino acid transport and metabolism]
- benM (ABUW_2709): ben operon transcriptional regulator BenM [Transcription]
- ABUW_2818: TetR family transcriptional regulator [Transcription]
- ABUW_3112: hypothetical protein [Function unknown]
- ABUW_3329: hypothetical protein
- ABUW_3336: hypothetical protein
- ABUW_3477: hypothetical protein
- ABUW_3706: hypothetical protein [Function unknown]
- ABUW_3800: transposase, Mutator family [Replication, recombination and repair]
- ABUW_4046: hypothetical protein [Function unknown]
- intI (ABUW_4061): IntI1 integrase [Replication, recombination and repair]
- ABUW_4083: hypothetical protein
- ABUW_4091: hypothetical protein
- ABUW_4123: hypothetical protein

Regulator: Phage region 1
Function: Uncharacterized iModulon 1
Category: Uncharacterized
Overlap with the known regulon: precision 17%, recall 17%
